# familial hemophagocytic lymphohistiocytosis 4

Organism: Homo sapiens
Source: Alliance of Genome Resources disease annotations
Evidence codes: IAGP association of genotype and phenotype; IEA electronic annotation

A hemophagocytic lymphohistiocytosis that has material basis in an autosomal recessive mutation of the STX11 gene on chromosome 6q24.2.

Associated genes (1):
- STX11 (syntaxin 11): implicated, IAGP | implicated via orthology, IEA based on Stx11 (Mmu)

Identifier: DOID:0110924
Synonyms: FHL4; HLH4; HPLH4; STX11-RELATED CONDITION
Parent terms: is a autosomal recessive disease; is a Familial Hemophagocytic Lymphohistiocytoses
